# inflammatory response

Organism: Canis lupus familiaris
Source: Gene Ontology annotations
Aspect: biological process
Evidence codes: IBA biological aspect of ancestor; IEA electronic annotation; ISS sequence or structural similarity

The immediate defensive reaction (by vertebrate tissue) to infection or injury caused by chemical or physical agents. The process is characterized by local vasodilation, extravasation of plasma into intercellular spaces and accumulation of white blood cells and macrophages.

Genes annotated directly (4):
- DSG1 (desmoglein 1): involved in, ISS
- CCL3 (chemokine (C-C motif) ligand 3): involved in, IBA; IEA; ISS
- CD40LG (CD40 ligand): involved in, ISS; IEA
- KIT (KIT proto-oncogene, receptor tyrosine kinase): involved in, ISS; IEA

Genes annotated directly: involved in, IEA (76):
- IL17C (interleukin 17C)
- C5 (complement C5)
- WNK4 (WNK lysine deficient protein kinase 4)
- PTGDR2 (prostaglandin D2 receptor 2)
- MEFV (MEFV innate immunity regulator, pyrin)
- CX3CL1 (C-X3-C motif chemokine ligand 1)
- THBS1 (thrombospondin 1)
- IL2RA (interleukin 2 receptor subunit alpha)
- TLR5 (toll like receptor 5)
- A0A8I3RWA6
- AOC3 (amine oxidase copper containing 3)
- PTGIR (prostaglandin I2 receptor)
- C3AR1 (complement C3a receptor 1)
- CCL14 (C-C motif chemokine ligand 14)
- TNF (tumor necrosis factor)
- MAP3K20 (mitogen-activated protein kinase kinase kinase 20)
- ODAM (odontogenic, ameloblast associated)
- C5AR2 (complement C5a receptor 2)
- FPR2 (formyl peptide receptor 2)
- STK39 (serine/threonine kinase 39)
- PTGER2 (prostaglandin E receptor 2)
- TLR2 (toll like receptor 2)
- CXCR3 (C-X-C motif chemokine receptor 3)
- TRAF3IP2 (TRAF3 interacting protein 2)
- BDKRB1 (bradykinin receptor B1)
- MAPKAPK2 (MAPK activated protein kinase 2)
- NLRP3 (NLR family pyrin domain containing 3)
- ANXA1 (annexin A1)
- PTGDR (prostaglandin D2 receptor)
- TNFSF4 (TNF superfamily member 4)
- RELA (RELA proto-oncogene, NF-kB subunit)
- NRROS (negative regulator of reactive oxygen species)
- TNFRSF1B (TNF receptor superfamily member 1B)
- LOXL3 (lysyl oxidase like 3)
- IL1RN (interleukin 1 receptor antagonist)
- TLR1 (toll like receptor 1)
- C5AR1 (complement C5a receptor 1)
- ADAM8 (ADAM metallopeptidase domain 8)
- FBN1 (fibrillin 1)
- PTGER4 (prostaglandin E receptor 4)
- CCR4 (C-C motif chemokine receptor 4)
- CCL21 (C-C motif chemokine ligand 21)
- CD36 (CD36 molecule)
- CSF1 (colony stimulating factor 1)
- REL (REL proto-oncogene, NF-kB subunit)
- RARRES2 (retinoic acid receptor responder 2)
- EPX (eosinophil peroxidase)
- GATA3 (GATA binding protein 3)
- CASP4 (caspase 4, apoptosis-related cysteine peptidase)
- GPR33 (G protein-coupled receptor 33)
- SCN11A (sodium voltage-gated channel alpha subunit 11)
- TLR3 (toll like receptor 3)
- LTB4R (leukotriene B4 receptor)
- PTGFR (prostaglandin F receptor)
- CMKLR1 (chemerin chemokine-like receptor 1)
- CXCR6 (C-X-C motif chemokine receptor 6)
- IL17F (interleukin 17F)
- CCL13 (chemokine (C-C motif) ligand 13)
- MTOR (mechanistic target of rapamycin kinase)
- IL17B (interleukin 17B)
- TRIM14 (tripartite motif containing 14)
- CCL16 (C-C motif chemokine ligand 16)
- PXK (PX domain containing serine/threonine kinase like)
- IL36G (interleukin 36 gamma)
- CMKLR2 (chemerin chemokine-like receptor 2)
- PTGER1 (prostaglandin E receptor 1)
- TAB2 (TGF-beta activated kinase 1 (MAP3K7) binding protein 2)
- CCL1 (C-C motif chemokine ligand 1)
- CCR7 (C-C motif chemokine receptor 7)
- RELB (RELB proto-oncogene, NF-kB subunit)
- CD96 (CD96 molecule)
- WNT5A (Wnt family member 5A)
- HMGB1 (high mobility group box 1)
- LRTM1 (leucine rich repeats and transmembrane domains 1)
- HRH4 (histamine receptor H4)
- IL17D (interleukin 17D)

Genes annotated directly: involved in, IEA; IBA (19):
- TNFRSF1A (TNF receptor superfamily member 1A)
- ACKR1 (atypical chemokine receptor 1)
- CCR2 (C-C motif chemokine receptor 2)
- CCL5 (C-C motif chemokine ligand 5)
- IL36B (interleukin 36 beta)
- NLRP1 (NLR family pyrin domain containing 1)
- IL38 (interleukin 38)
- PYCARD (PYD and CARD domain containing)
- IL1B (interleukin 1 beta)
- TNFRSF4 (TNF receptor superfamily member 4)
- CCR5 (C-C motif chemokine receptor 5)
- CCL25 (C-C motif chemokine ligand 25)
- CCR1 (chemokine (C-C motif) receptor 1)
- IL1A (interleukin 1 alpha)
- CD44 (CD44 molecule)
- AGTR2 (angiotensin II receptor type 2)
- CCR3 (C-C motif chemokine receptor 3)
- IL18 (interleukin 18)
- IL36RN (interleukin 36 receptor antagonist)

Genes annotated directly: involved in, IBA (15):
- CXCL13 (C-X-C motif chemokine ligand 13)
- CXCL10 (C-X-C motif chemokine ligand 10)
- IL13 (interleukin 13)
- LOC106557449 (alveolar macrophage chemotactic factor-like)
- CELA1 (chymotrypsin like elastase 1)
- SPINK7 (serine peptidase inhibitor Kazal type 7)
- GPR141 (G protein-coupled receptor 141)
- CCL28 (C-C motif chemokine ligand 28)
- CARD8 (caspase recruitment domain family member 8)
- AGTR1 (angiotensin II receptor type 1)
- PPBP (pro-platelet basic protein (chemokine (C-X-C motif) ligand 7))
- PLAA (phospholipase A2 activating protein)
- CXCL8 (C-X-C motif chemokine ligand 8)
- AGR2 (anterior gradient 2, protein disulphide isomerase family member)
- NOS2 (nitric oxide synthase 2)

Genes annotated directly: involved in, IBA; IEA (21):
AFAP1L2, CCL19, CCL2, CCL22, CCL23, CCL24, CCL26, CCL4, CCL7, CCL8, CCRL2, IL6, LAT, LOC480601, MFHAS1, PTGER3, TAC1, TAC4, TBXA2R, TLR4, TUSC2

Further genes annotated to more specific terms (58):
TYROBP, ITIH5, LBP, AHSG, NFKBIZ, LOC478984, CX3CR1, C1QA, ITIH3, ITIH4, A0A8I3Q0X8, ACVR1, CD6, A0A8I3NEP4, ZFP91, S100A9, FCER1G, IFNG, HMGB2, LOC100685620, HMOX1, GSDMD, SYK, ITIH1, ELANE,
LOC119881359, GZMB, TRIM21, INS, FFAR2, SLC18A2, SLAMF8, GSDME, IL4R, PSEN1, CASP3, VPS54, CLU, GSDMC, FCGR2B, JAK2, A0A8I3N5L4, F2R, NLRP6, GSTCD, NINJ1, HIF1A, LOC751814, FCGR1A, SNAP23,
F12, CHIA, NR3C1, ALOX5, SOD3, CRP, ITIH2, GSDMA

Identifier: GO:0006954
Parent terms: is a defense response
Child terms with annotated genes: leukocyte activation involved in inflammatory response (8); inflammatory response to antigenic stimulus (14); leukocyte migration involved in inflammatory response (6); acute inflammatory response (24); production of molecular mediator involved in inflammatory response (6); chronic inflammatory response (6); pyroptotic inflammatory response (12); inflammatory response to wounding (9); inflammasome-mediated signaling pathway (4); neuroinflammatory response (12)
